Organism: Homo sapiens
Source: Harmonizome
SNP-phenotype associations curated by ClinVar users from various sources

SOD1 (Spastic tetraplegia and axial hypotonia)
AGXT, ATP6V1B1, GRHPR, SLC12A1, SLC34A1, SLC3A1 (Nephrocalcinosis)
LOC102724560, MMACHC, MTR, MTRR (Homocystinuria; An amino acid metabolic disorder that involves an accumulation of homocysteine in the serum and an increased excretion of homocysteine in the urine. (Human Disease Ontology, DOID_9263))

Collection: ClinVar Gene-Phenotype Associations 2025
